GO term: ribonucleotide excision repair
Species: Candidozyma auris
Database: Gene Ontology annotations
Description: The pathway by which a ribonucleotide is removed from DNA and replaced by a deoxyribonucleotide. The ribonucleotide is incised by RNase H2, and further excised by an endonuclease. The resulting 1 nt gap is then repaired by DNA polymerase and DNA ligase.
Identifier: GO:1990516
Parent terms: is a mismatch repair involved in maintenance of fidelity involved in DNA-dependent DNA replication
Aspect: biological process
Evidence codes: IEA electronic annotation

Genes annotated directly (1):
- B9J08_004736: acts upstream of or within, IEA
